Gene list: Trifluoperazine
Species: Homo sapiens
Database: Enrichr library MAGMA Drugs and Diseases
Set type: genes mapped to variants associated with a trait
Resource: https://github.com/nybell/drugsets/tree/main/DATA/GENESETS

Genes (31):
DRD1, DRD2, APOB, CALM1, HRH1, EPM2A, CYP1A2, LIPA, DRD4, ATXN2, TNNC1, USP1, HTR2C, TP53, GLP1R, CBX1, S100A4, EHMT2, AKT1, CYP2D6, CSF2, CYP2C19, CAMK2B, ADRA1A, CALY,
HTR2A, THPO, RGS4, MAPK1, CYP3A4, RAD52
